Organism: Homo sapiens
Source: DSigDB
Evidence: ChEMBL activity

Targets (4):
- L3MBTL1 (L3MBTL histone methyl-lysine binding protein 1): Potency 14125.4 nM
- KDM4A (lysine demethylase 4A): Potency 3981.1 nM
- EHMT2 (euchromatic histone lysine methyltransferase 2): Potency 562.3 nM
- BAZ2B (bromodomain adjacent to zinc finger domain 2B): Potency 2818.4 nM

Compound: picolinic acid
